Phenotype: decreased ascospore release from ascus
Species: Schizosaccharomyces pombe
Database: PomBase single-locus phenotype annotations
Description: A cellular process phenotype in which the occurrence of ascospore release from an ascus is decreased.
Identifier: FYPO:0004273
Synonyms: reduced ascospore release from ascus
Parent terms: is a abnormal ascospore release from ascus

Genes whose perturbation gives this phenotype (1):
- eng2 (endo-1,3(4)-beta-glucanase): eng2delta (deletion, microscopy) PMID:19542306
